GO term: invasive growth in response to glucose limitation
Species: Nakaseomyces glabratus CBS 138
Database: Gene Ontology annotations
Description: A growth pattern exhibited by budding haploid cells under certain growth conditions, in which cells retain the typical axial budding pattern of haploids, but become elongated and fail to separate after division; during growth on a solid substrate, this results in penetration of cells into the agar medium. An example of this process is found in Saccharomyces cerevisiae.
Identifier: GO:0001403
Parent terms: is a invasive filamentous growth
Aspect: biological process
Evidence codes: IGI genetic interaction

Genes annotated directly (1):
- STE12: acts upstream of or within, IGI with SGD:S000001126 PMID:14622417
